Organism: Gallus gallus
Source: Gene Ontology annotations
Aspect: molecular function
Evidence codes: IEA electronic annotation

Genes annotated directly (1):
- KYAT1 (kynurenine aminotransferase 1): enables, IEA

GO term: L-glutamine:phenylpyruvate transaminase activity
Catalysis of the reaction: 3-phenylpyruvate + L-glutamine = 2-oxoglutaramate + L-phenylalanine.
Identifier: GO:0047316
Synonyms: glutamine-phenylpyruvate aminotransferase activity; glutamine-phenylpyruvate transaminase activity
Parent terms: is a amino acid transaminase activity
